Set: SARS-CoV-2 Infection R-HSA-9694516
Species: Homo sapiens
Database: Enrichr library Reactome 2022
Set type: genes taking part in a curated pathway
Resource: https://reactome.org/download-data

Genes (283):
AAAS ACE2 AGRN AKT1 AKT2 AKT3 ATG14 B2M BECN1 CANX CAV1 CHMP2A CHMP2B CHMP4B CHMP4C CHMP6 CHMP7 CHUK CNBP CRB3 CREBBP CSNK1A1 CTSL DAD1 DDOST
DDX20 DDX5 EDEM2 FAU FURIN FUT8 G3BP1 G3BP2 GALNT1 GANAB GEMIN2 GEMIN4 GEMIN5 GEMIN6 GEMIN7 GEMIN8 GJA1 GOLGA7 GPC1 GPC2 GPC3 GPC4 GPC5 GPC6 GSK3A
GSK3B HAVCR1 HLA-A HLA-B HLA-C HLA-E HLA-F HLA-G HOXC13 HSP90AA1 HSP90AB1 HSPG2 IFIH1 IFNA1 IFNA10 IFNA14 IFNA16 IFNA17 IFNA2 IFNA21 IFNA4 IFNA5 IFNA6 IFNA7 IFNA8
IFNAR1 IFNAR2 IFNB1 IKBKB IKBKE IKBKG IL17F IL17RA IL17RC IRAK1 IRAK2 IRF3 IRF7 ISCU ISG15 JAK1 KPNA2 LARP1 MAGT1 MAN1B1 MAN2A1 MAP1LC3B MAP3K7 MASP1 MASP2
MAVS MBL2 MGAT4A MGAT4B MGAT4C MGAT5 MOGAT1 MOGAT2 MOGS NDC1 NLRP12 NLRP3 NOD1 NOD2 NRP1 NUP107 NUP133 NUP153 NUP155 NUP160 NUP188 NUP205 NUP210 NUP214 NUP35
NUP37 NUP42 NUP43 NUP50 NUP54 NUP58 NUP62 NUP85 NUP88 NUP93 NUP98 PALS1 PARP10 PARP14 PARP16 PARP4 PARP6 PARP8 PARP9 PATJ PDPK1 PIK3C3 PIK3R4 POM121 POM121C
PRKCSH PRMT1 PTPN11 PTPN6 RANBP2 RB1 REXO2 RIGI RIPK2 RNASE7 RNF103-CHMP3 RNF135 RPN1 RPN2 RPS10 RPS11 RPS12 RPS13 RPS14 RPS15 RPS15A RPS16 RPS17 RPS19 RPS2
RPS20 RPS21 RPS23 RPS24 RPS25 RPS27 RPS27A RPS27L RPS28 RPS29 RPS3 RPS3A RPS4X RPS4Y1 RPS4Y2 RPS5 RPS6 RPS7 RPS8 RPS9 RPSA SAR1B SDC1 SDC2 SDC3
SDC4 SEC13 SEC23A SEC24A SEC24B SEC24C SEC24D SEH1L SFTPD SIKE1 SMN1 SNRPB SNRPD2 SNRPD3 SNRPE SNRPF SNRPG SRPK1 SRPK2 ST3GAL1 ST3GAL2 ST3GAL3 ST3GAL4 ST6GAL1 ST6GALNAC2
ST6GALNAC3 ST6GALNAC4 STAT1 STAT2 STING1 STT3A SUMO1 TAB1 TAB2 TAB3 TBK1 TJP1 TKFC TLR1 TLR2 TLR7 TLR8 TMPRSS2 TOMM70 TPR TRAF3 TRAF6 TRIM25 TRIM4 TUFM
TUSC3 TYK2 UBA52 UBB UBC UBE2I UBE2N UBE2V1 UVRAG VCP VHL VPS11 VPS16 VPS18 VPS33A VPS33B VPS39 VPS41 VPS45 YWHAB YWHAE YWHAG YWHAH YWHAQ YWHAZ
ZCRB1 ZDHHC11 ZDHHC2 ZDHHC20 ZDHHC3 ZDHHC5 ZDHHC8 ZDHHC9
